Organism: Homo sapiens
Source: Enrichr library Jensen TISSUES
Set type: genes or proteins expressed in a tissue or cell type
Resource: http://tissues.jensenlab.org/

Genes (29):
- SCG5 (secretogranin V)
- MMEL1 (membrane metalloendopeptidase like 1)
- CRH (corticotropin releasing hormone)
- CRHR1 (corticotropin releasing hormone receptor 1)
- VAMP4 (vesicle associated membrane protein 4)
- SCG3 (secretogranin III)
- CPE (carboxypeptidase E)
- RASD1 (ras related dexamethasone induced 1)
- F11R (F11 receptor)
- RESP18 (regulated endocrine specific protein 18)
- PCSK2 (proprotein convertase subtilisin/kexin type 2)
- TRHR (thyrotropin releasing hormone receptor)
- PAM (peptidylglycine alpha-amidating monooxygenase)
- CHGA (chromogranin A)
- FURIN (furin, paired basic amino acid cleaving enzyme)
- TGOLN2 (trans-golgi network protein 2)
- CPD (carboxypeptidase D)
- PCSK6 (proprotein convertase subtilisin/kexin type 6)
- POMC (proopiomelanocortin)
- NR3C1 (nuclear receptor subfamily 3 group C member 1)
- PCSK1N (proprotein convertase subtilisin/kexin type 1 inhibitor)
- RAB3A (RAB3A, member RAS oncogene family)
- PRL (prolactin)
- C4BPA (complement component 4 binding protein alpha)
- LIF (LIF interleukin 6 family cytokine)
- PCSK1 (proprotein convertase subtilisin/kexin type 1)
- THOP1 (thimet oligopeptidase 1)
- SST (somatostatin)
- TRH (thyrotropin releasing hormone)

Set: AtT-20_cell
